microRNA set: GO0009058 biosynthetic process
Species: Homo sapiens
Database: miEAA, miRWalk GO mature

microRNAs (12):
- hsa-miR-124-3p
- hsa-miR-122-5p
- hsa-miR-155-5p
- hsa-miR-146a-5p
- hsa-miR-1-3p
- hsa-miR-93-3p
- hsa-miR-340-5p
- hsa-miR-26b-5p
- hsa-miR-335-5p
- hsa-let-7b-5p
- hsa-miR-16-5p
- hsa-miR-103a-3p
